15-oxoprostaglandin 13-oxidase activity (GO:0047522)
Mus musculus, miEAA, GO Annotations indirect mature

microRNAs (3):
mmu-miR-3067-5p, mmu-miR-374c-5p, mmu-miR-3969
